Set: ribosome biogenesis (GO:0042254)
Species: Saccharomyces cerevisiae
Database: YeastEnrichr library GO Biological Process 2018
Set type: genes annotated to a Gene Ontology biological process

Genes (66):
- ARB1 (ATP-binding cassette family ATPase ARB1)
- DRS1 (putative ATP-dependent RNA helicase)
- DSS1 (exoribonuclease II)
- ECM16 (ATP-dependent RNA helicase ECM16)
- ENP1 (snoRNA-binding rRNA-processing protein ENP1)
- ENP2 (ribosome biosynthesis protein ENP2)
- GLC7 (type 1 serine/threonine-protein phosphatase catalytic subunit GLC7)
- HAS1 (ATP-dependent RNA helicase HAS1)
- HCA4 (RNA-dependent ATPase HCA4)
- IMP3 (snoRNA-binding rRNA-processing protein IMP3)
- IMP4 (snoRNA-binding rRNA-processing protein IMP4)
- LOC1 (Loc1p)
- LTO1 (ribosome biosynthesis protein LTO1)
- LTV1 (ribosome biogenesis protein LTV1)
- NIP7 (ribosome biosynthesis protein NIP7)
- NOG1 (putative GTPase NOG1)
- NOP13 (Nop13p)
- NOP14 (snoRNA-binding rRNA-processing protein NOP14)
- NOP15 (rRNA-binding ribosome biosynthesis protein NOP15)
- NOP16 (Nop16p)
- PAF1 (Paf1p)
- POP1 (ribonuclease P/MRP protein subunit POP1)
- POP3 (Pop3p)
- POP5 (RNA-binding protein POP5)
- POP6 (ribonuclease P/MRP protein subunit POP6)
- POP7 (ribonuclease P/MRP protein subunit POP7)
- PRP43 (DEAH-box ATP-dependent RNA helicase PRP43)
- PWP1 (rRNA-processing protein PWP1)
- REH1 (Reh1p)
- REX4 (putative 3'-5' exonuclease)
- RIX1 (Rix1p)
- RIX7 (putative AAA family ATPase RIX7)
- RNA1 (GTPase-activating protein RNA1)
- RNP1 (Rnp1p)
- RPL3 (60S ribosomal protein uL3 RPL3)
- RPL30 (60S ribosomal protein eL30 RPL30)
- RPL33A (60S ribosomal protein eL33 RPL33A)
- RPL33B (60S ribosomal protein eL33 RPL33B)
- RPS10A (40S ribosomal protein eS10 RPS10A)
- RPS10B (40S ribosomal protein eS10 RPS10B)
- RPS18A (40S ribosomal protein uS13 RPS18A)
- RPS18B (40S ribosomal protein uS13 RPS18B)
- RPS19A (40S ribosomal protein eS19 RPS19A)
- RPS19B (40S ribosomal protein eS19 RPS19B)
- RPS2 (40S ribosomal protein uS5 RPS2)
- RPS3 (40S ribosomal protein uS3 RPS3)
- RPS5 (40S ribosomal protein uS7 RPS5)
- RPS7A (40S ribosomal protein eS7 RPS7A)
- RPS7B (40S ribosomal protein eS7 RPS7B)
- RRP1 (Rrp1p)
- RRP36 (rRNA-processing protein RRP36)
- RRP7 (Rrp7p)
- RRP8 (25S rRNA (adenine645-N1)-methyltransferase)
- RTC6 (mitochondrial 54S ribosomal protein bL36m RTC6)
- SAC3 (Sac3p)
- SNM1 (Snm1p)
- SQS1 (Sqs1p)
- SRD1 (Srd1p)
- SRM1 (Ran guanyl-nucleotide exchange factor)
- TIF4631 (translation initiation factor eIF4G)
- TIF6 (translation initiation factor 6)
- TMA64 (Tma64p)
- UTP22 (rRNA-processing protein UTP22)
- UTP25 (rRNA-binding ribosome biosynthesis protein UTP25)
- UTP30 (Utp30p)
- XRN1 (chromatin-binding exonuclease XRN1)
